Set: Small Intestinal Inflammation MP:0003306
Species: Mus musculus
Database: Enrichr library MGI Mammalian Phenotype Level 4 2024
Set type: genes associated with a phenotype
Resource: http://www.informatics.jax.org/

Genes (12):
- Runx3 (runt related transcription factor 3)
- Tnf (tumor necrosis factor)
- Smad3 (SMAD family member 3)
- Abcc4 (ATP-binding cassette, sub-family C member 4)
- Tgfb1 (transforming growth factor, beta 1)
- Efs (embryonal Fyn-associated substrate)
- Muc13 (mucin 13, epithelial transmembrane)
- Cbfa2t2 (CBFA2/RUNX1 translocation partner 2)
- Spdef (SAM pointed domain containing ets transcription factor)
- Il10 (interleukin 10)
- Epcam (epithelial cell adhesion molecule)
- Lgals3 (lectin, galactose binding, soluble 3)
